Organism: Homo sapiens
Source: Harmonizome dataset GO Molecular Function Annotations 2023
Set type: molecular function
Association: gene-molecular function associations from curated gene annotations
Measurement: association by literature curation

Genes (310):
IDE, CDC42BPB, OXSR1, MYO6, MKNK2, HMGCR, ACVR1B, CFAP45, PGK2, TRIB1, CDK6, PDE4B, SRR, STK17B, HSPA1A, GLUD2, MAP3K5, KCNJ1, EIF2B2, MOV10L1, NEK6, PPIP5K2, ABCB6, KSR1, HNRNPU,
AARS2, ABL1, MAP4K1, MAST1, DYRK2, TSSK1B, ATP1A2, NVL, CDC42BPG, PDK3, TSSK6, PEAK1, TGFBR1, PDXK, MTHFS, GALK1, P2RY1, MORC2, CLPX, ACTA1, PRPS1, LATS1, TRIP13, SYN1, ACVR1,
MAST2, PI4K2A, WNK1, HSPA4, ABCE1, IFIH1, NLRC4, MAP4K5, ABCD3, POPDC1, UBA2, PLK1, MARK1, MTHFD1L, PDE4D, BMPR1A, MARK2, ABCG8, HSP90AA1, INSR, LONP1, BCKDK, ATP7B, RRM1, PDK4,
ATP1A1, MYO1F, GLUD1, LANCL2, AKT1, PRKACB, STK26, TRPV1, STK38L, PTPA, CDKL5, MYO9B, MSH2, SIK2, NUAK2, MSH6, STK36, EPB42, ABCB9, LIG4, ABCB1, PNKP, DHX9, SIK3, NOL9,
RHOBTB3, EIF4G1, PXK, ATP1A3, SLC12A4, MYH10, CILK1, HSPA4L, HSPA8, KIFC1, MTPAP, N4BP2, NLRP1, MAP4K4, ABCF2, IGHMBP2, PFKL, GPI, POPDC3, MKNK1, DAPK3, HSPA1B, PEX1, FICD, ABCF3,
VPS4A, PIP4K2B, P2RX5, RPS6KA5, TNK1, CAD, TWF2, SIK1, ABCG5, ACSS2, PRKAG2, HEXIM1, RPS6KA4, FBP1, CAPRIN1, MARK4, ABCA1, SMC4, MPPED2, MVK, RAPGEF4, ABCC6, PFKP, STK11, ABCA2,
TARS1, HASPIN, DMPK, ABCB8, UHMK1, HSP90AB4P, SARS2, STING1, TAP1, HSP90AA2P, APRT, MYH9, CDC42BPA, WNK2, PMVK, MYO18A, RTEL1, CARS1, MAP3K20, STK4, DHX36, DTYMK, P2RX4, MTREX, ATP7A,
NEK11, SYN2, MIEF1, PGK1, POPDC2, PIM1, CHD8, SPHK1, RAD51, DARS2, ABCG1, LATS2, BLM, CDK11A, PRPS2, THG1L, TAP2, ACTC1, HCN1, MLKL, ATP5F1A, GSS, YARS2, NIM1K, PINK1,
HSPA5, HSP90AB1, SLC19A1, AKT3, SMARCA5, KIF14, STK38, ACLY, AARS1, NME1, AGAP2, MAP4K3, PRAG1, RAPGEF2, OAS2, ATP5F1D, KCNJ11, PPIP5K1, BTK, BRSK2, RUNX3, GCLC, ERN1, BMPR1B, STK3,
HARS1, RYR1, AK5, CDK11B, MYO1B, CARS2, PDE2A, CNBD2, ABCD1, MINK1, WNK4, TBCK, PAPOLA, PFKM, LMTK2, GCK, TWF1, ABCF1, PRKCI, OAS1, PRPS1L1, P2RX3, MYO3A, DDX25, SRPK1,
STK17A, TLK2, AK8, ERN2, ACVRL1, DAPK1, NT5C2, PDK2, PDE4A, SNRK, HSP90AB3P, TAOK1, P2RX6, TLK1, TSSK2, MCM6, MYH8, NDUFA13, PPP5C, PANK3, SRPK2, NAIP, TSSK3, ZAP70, P2RX2,
BRSK1, ME1, PDE10A, WNK3, COQ8A, SYN3, NLRP3, PRKAG1, PNPLA8, ABCA12, TOP1, MAP4K2, ERCC6, PIF1, PYGL, TDG, GUK1, HSP90AB2P, ABCD4, DYRK3, OLA1, TRNT1, HACL1, DAPK2, ENPP1,
EIF4A3, ATP10D, MAP3K6, P2RX7, PEX6, OAS3, HSP90AA4P, IRAK3, KCNJ8, AKT2

Gene set: adenyl ribonucleotide binding
Interacting selectively and non-covalently with an adenyl ribonucleotide, any compound consisting of adenosine esterified with (ortho)phosphate or an oligophosphate at any hydroxyl group on the ribose moiety. (Gene Ontology, GO_0032559)
Link: http://amigo.geneontology.org/amigo/term/GO:0032559
